Organism: Mus musculus
Source: CellMarker 2.0
Tissue: Undefined
Condition: normal

Marker genes (7):
- Cd34 (CD34 antigen): company (PMID ); experiment (PMID 16728561)
- Cd48 (CD48 antigen): company (PMID )
- CD49: company (PMID )
- Flt3 (FMS-like tyrosine kinase 3): reported as CD135; company (PMID )
- Kit (Kit proto-oncogene receptor tyrosine kinase): reported as CD117; company (PMID )
- Ly6a (lymphocyte antigen 6 family member A): reported as Sca-1; company (PMID )
- Slamf1 (signaling lymphocytic activation molecule family member 1): reported as CD150; company (PMID )

Cell type: Hematopoietic stem cell, Undefined
Cell Ontology: CL:0000037
Papers: Tal1/Scl gene transduction using a lentiviral vector stimulates highly efficient hematopoietic cell differentiation from common marmoset (Callithrix jacchus) embryonic stem cells. Stem cells (Dayton, Ohio) 2006 (PMID 16728561)
